Organism: Homo sapiens
Source: DisGeNET, all sources
Class: Congenital Abnormality

Score 0.1 to 0.3 (7):
FOXE1, GLI3, DYNC2I1, WDR35, IFT80, DYNC2H1, DYNC2I2

Score below 0.1, mostly text-mined (1):
TTF2

Disease: Bifid epiglottis
UMLS: C0339864
